GO term: 3'-5' exonuclease activity
Species: Sus scrofa
Database: Gene Ontology annotations
Description: Catalysis of the hydrolysis of ester linkages within nucleic acids by removing nucleotide residues from the 3' end.
Identifier: GO:0008408
Synonyms: 3'-5'-exonuclease activity
Parent terms: is a exonuclease activity
Child terms with annotated genes: 3'-5'-RNA exonuclease activity (29); 3'-5'-DNA exonuclease activity (38)
Aspect: molecular function
Evidence codes: IBA biological aspect of ancestor; IEA electronic annotation

Genes annotated directly (2):
- RAD50 (RAD50 double strand break repair protein): contributes to, IEA
- TRIR (telomerase RNA component interacting RNase): enables, IEA; IBA

Genes annotated directly: enables, IEA (15):
- APEX1 (apurinic/apyrimidinic endodeoxyribonuclease 1)
- APLF (aprataxin and PNKP like factor)
- ERI1 (exoribonuclease 1)
- EXD1 (exonuclease 3'-5' domain containing 1)
- EXD2 (exonuclease 3'-5' domain containing 2)
- EXD3 (exonuclease 3'-5' domain containing 3)
- EXOSC10 (exosome component 10)
- MRE11 (MRE11 homolog, double strand break repair nuclease)
- NME7 (NME/NM23 family member 7)
- POLD1 (DNA polymerase delta 1, catalytic subunit)
- POLG (DNA polymerase gamma, catalytic subunit)
- REXO2 (RNA exonuclease 2)
- REXO4 (REX4 homolog, 3'-5' exonuclease)
- TREX1 (three prime repair exonuclease 1)
- WRN (WRN RecQ like helicase)

Further genes annotated to more specific terms (54):
DIS3L, CNOT6L, DIS3L2, A0A8W4FAP3, MYG1, ISG20L2, A0A287A5G4, A0A8W4FLX7, CNOT7, POLE, NME1, PARN, A0A8W4FPC2, NOCT, ISG20, DIS3, A0A5G2R788, A0A8W4FG58, TATDN1, A0A8W4FHZ5, A0A5G2R5Q3, A0A5G2QJ65, A0A8W4F6M0, MEIOB, NME8,
A0A8W4FNM0, A0A5G2QYA5, A0A8W4FN76, CNOT8, A0A8W4FG25, PAN2, ERI2, PNPT1, RAD9A, A0A5G2QRS4, NME5, HELZ2, USB1, SUPV3L1, CNOT1, PDE12, A0A8W4FP87, A0A5G2RD02, TOE1, PNLDC1, CNOT6, ERI3, A0A5G2QVR3, A0A8W4FDG2, A0A8W4FH15,
A0A8W4FBK5, PAN3, A0A8W4F6J9, APEX2
